Organism: Homo sapiens
Source: GTRD 20.06 (part 2 of 7)
Method: at least one ChIP-seq meta-cluster of the factor in the promoter, -1000 to +100 bp from the transcription start site

Bound genes, continued:
AL138831.1, TMEM117, INPP5F, MRPL55, AGO3, PAFAH1B3, DUSP18, HAGHL, FAHD2B, ZWILCH, LRRC36, ENSG00000273137, MT-TW, COTL1, PNLDC1, TBC1D1, DBI, SUDS3, GABPA, TRIP13, CD109-AS1, SRR, WIPF1, FUT8, NDUFA5,
SRSF10, ROCK1P1, AC009271.1, FLT3LG, LOC107985532, CPEB4, HEPACAM2, NRSN2, KDF1, EIF2B3, ZFYVE26, MIR6862-2, AL162426.1, ZNF575, DMRT2, RAB30, ENSG00000229766, AC015802.5, CEROX1, CPLANE2, ENSG00000273596, SLC51A, KRCC1, HACD3, ENSG00000263709,
SNORD20, ERO1B, CRYZL2P, ENSG00000269307, B4GALT4, INO80D, CRYZL1, HNRNPUL2, ZNF311, ZNF174, ENSG00000260927, SLC25A26, SNORA6, ENSG00000215838, FAM193B, SCN9A, DEK, CABLES1, DNPH1, KHDRBS1, SQSTM1, SNX16, RNVU1-2, AC010536.3, STX18-AS1,
TMEM201, ATAD2B, IFITM10, MIR3934, ENSG00000234076, AL512288.1, TPP2, SEPTIN5, ENSG00000236021, C3orf18, ARAP3, AL391834.1, ZBTB48, CELSR3, TIAM1, RIOK1, PRIM1, ALDH5A1, PTP4A3, INTS2, PYCR2, ENSG00000240163, ZNF563, MIMS2, AKR7A2,
DENND5A, ANKMY1, TSPAN18, OXLD1, SPATA13, C6orf120, GNA15, ZDBF2, APOBEC3G, ENSG00000268750, TNRC6C, TMEM205, ENSG00000278819, PAM16, ZNF155, MED28-DT, ENSG00000277599, AL592494.2, ENSG00000260186, EML6, TRMT6, SLC60A2-DT, RPL34, NCOA4, ARVCF,
NUTF2, ATG4C, RCHY1, FHOD1, SNORD60, ZNF350, CARMIL1, MAOB, ZFP91P1, ENSG00000239486, KLC2, AC073314.1, ZNF816, RNU6-298P, ARHGEF26-AS1, BTNL12P, TENT5C, BCAM, NBPF11, DGKA, GINM1, STIMATE, GGT7, UBN1, BMP8A,
EVC, NDUFA9, PRPS1, LOC101927608, ZC3H12A, ENSG00000202093, RPS7, SHISA4, RSKR, USP37, ENSG00000111780, FOXM1, ARPIN, ATP6V1E2, NTAQ1, SUFU, ARHGAP11B-DT, LNCATV, AC138028.4, BET1, HPRT1, ABCA3, HTRA1, VIRMA-DT, NUP210L,
HACD2, GRM4, NMNAT3, ANKRD36, ENSG00000227370, DARS1-AS1, ACVR1C, AP002336.1, MTND5P28, CTSO, LRRC40, ERLEC1, JOSD2, AC011481.1, ADGRA2, FREY1, ZFX-AS1, CCDC12, AP005329.3, LOC646548, TBL2, HHIP, AC005696.2, ENSG00000260572, ENSG00000271443,
EIF3K, MDH1B, NMT1, AC044849.1, F2, PJA2, NCAPD2, DUS1L, CGRRF1, MRPS9, PDK2, MED12L, USP28, RANBP1, RNF44, AC005307.1, PM20D2, C9, CLGN, AL109811.4, RAP2A, RFC5, GREB1, ENSG00000275693, IGHV3-65,
RPS16, MAPRE3, ARFGAP2, UBQLN4, AC106795.3, TONSL, PDCD2L, ENSG00000232342, ZNF596, RAB3IP, HSPA8P15, SREK1IP1, ENSG00000279691, GRAP2, ENSG00000254427, TNRC6B, CXCL16, CNOT6, ZNF724, ATG4D, TATDN1, LOC124900217, SERPINA5, CIZ1, TMEM214,
MIR2117HG, CLMP, ENSG00000178882, MIR4536-1, MMS19, IGHV3-30, LOH12CR2, KBTBD2, HTATIP2, VASP, FMO5, ENSG00000188850, AL592071.1, ABHD6, GBF1, PIKFYVE, AKR1B15, SLC11A2, RPA3, ENSG00000278009, ENSG00000223721, MED30, KIF6, ADGRB1, WDR54,
BLVRB, EEIG1, ENSG00000280186, SERINC4, ENSG00000240790, GRWD1, ZC3H14, NRP2, SLC5A6, ENSG00000249779, MSI2, GVINP1, AC006441.3, AC239868.3, CUL2, DENND4B, NBR1, ARFGAP1, COG1, GPT2, AKNAD1, MGST2, AC137630.3, CYTOR, MORN3,
C1QL4, ATOH1, AP3M1, LDLR, LYL1, ENSG00000256825, LAD1, HELLS, SEC14L1, SLC7A1, EIF5B, ZNF19, GZF1, IL12A, CNOT2, PYY, XK, MRI1, PCDH10, RNF40, HM13-AS1, ZNF702P, SHLD2, PIK3C2B, MTUS1,
MAST1, RNU7-128P, VEZF1, TSPYL5, B4GALT2, LOC124900449, KLRG2, LOC105369147, TOP2B, ENSG00000214826, ZNF354B, IL11RA, RNF144B, SLC12A8, ENHO, ENSG00000254363, MIR16-1, MIR31, PEX3, GSS, MED31, PCDHB2, TTC27, ASB16-AS1, ENSG00000273046,
ANTXR1, CYP2J2, AMER1, RPS3, GSN, STYK1, DNER, UIMC1, OGFOD3, NAXD, UCN, SLC48A1, HMGA2, LOC100418961, PLD4, ACKR3, ZC3H15, CPT2, PPP3CA-DT, FAM180B, RINL, ILF3, U2AF1L4, ENSG00000272647, RNY3,
CD1B, ENSG00000232725, MFSD12, SEC24B, CKAP2-DT, RARS2, NANP, WIPF3, BRPF1, SNRPC, SESN2, HDHD2, REST, ASXL1, ENSG00000187172, LOC100996660, RNF114, SEMA3A, AC147651.3, MAPKAPK2, UBE2B, MRFAP1L1, ELK1, SGSM3, CATSPER1,
SNORD121A, TEC, TNS2, F8, NOL4L, BRD7, DEAF1, AC012557.2, NOTUM, PLXNA1, SDCBP, AC013468.1, HK2-DT, SDAD1P1, BATF3, RNU6-62P, C19orf48P, GTF2I, FAM174A-DT, KLF3, ZDHHC12, ACP3, RNF8, SRP54, OSTF1,
PCDH19, SLC5A4-AS1, EEF2K, MFF-DT, ZNF100, FSCN2, TMEM121, MAX-AS1, AP005264.1, NBPF3, ENSG00000224786, PPP1R9A, ENSG00000228265, AL133245.1, STX18, NT5C2, YPEL3, DSTN, TTLL12, ENSG00000267165, AL160313.1, SNORD18C, MEGF9, ESD, BRI3BP,
ZNF257, CDH4, LMNB2, FBXO45, ZFAT, GTPBP3, TEX9, ENSG00000240063, ERCC6L, DKKL1, RPL26P27, MRPL3, KIDINS220, LIF-AS1, CIMIP6, HIVEP1, RB1-DT, ELOVL3, MTND1P15, SYNE3, TENT5B, NTPCR, CDK18, TGFBI, SCARF2,
LINC01124, ENSG00000270926, JAK2, NAA10, CXXC1, CYTH3, TPGS2, ENSG00000237268, COMMD4, ENSG00000235010, ENSG00000230630, AP001412.1, AC012456.2, WSB1, TULP3, BICD1, OSBPL6, PIN4, ARHGEF17, BIVM, ENSG00000255121, DRC3, DLL1, ENSG00000279799, AKAP17A,
XKRX, ENSG00000260318, ADSS1, METAP2, PSMC3, IGHV3-11, PSD3, DAGLA, MEST, SAYSD1, BCAP31, ABCB7, TASOR, NPC1, ARMC6, U8, REL-DT, TICRR, AARD, AK3P7, CIAPIN1, AC008741.1, SIRLNT, MAP2, RPL35AP26,
ENSG00000213204, CPNE3, TAF1B, EIF4EBP1, ENSG00000281348, SNORD66, SRP9, ETS1, HLA-F, ATP6V0E2-AS1, MBTPS1, PRKY, SH3BP5L, MRPL21, RNA5SP18, ENSG00000232065, ZNF609, FUBP1, AL450384.1, MPP2, EPS8, CLEC16A, ZNF516-DT, MGAT2, DBNDD2,
NPHS1, RMP64, NECAP2, HMG20A, TUT7, ENSG00000253653, ENSG00000235522, ETFB, APRG1, ZNF668, MID2, NEURL2, PLPP5, KLHDC8B, WIPF2, CAMK2G, MIR210, TRIM24, MIS12, TALDO1, ST3GAL6, CNOT6L, ZNF316, DNAJB4, BET1L,
NCLN, CXCL8, ASAH1, KLHDC9, FDXACB1, AMH, ENSG00000237298, AL512488.1, LINC01126, FRYL, AL109945.1, WWTR1, ZNF658, PNRC1-DT, ENSG00000196295, TTLL13, NUDT3, RN7SL337P, RPS15P9, ABHD5, FAF1, FUOM, PDHX, TRAV1-1, ENSG00000245281,
BARD1, LINC02288, CANT1, MSANTD2-AS1, DMBT1, TIGD5, ANKRD35, HDAC8, CBLC, ARL2-SNX15, CLN8-AS1, GMPS, EIF3A, CCDC88A, LRRC4C, BYSL, NME2, CLUHP3, HOXB6, LMX1B-DT, IL17D, COPS7B, ZNF281, RPS27, FZD2,
APCDD1L, TNFRSF1B, KRT19P2, ATP5MF, MIR762HG, TMBIM6, ABALON, SLC39A13-AS1, DHFR, AL049796.1, ABCA2, AC079174.1, MRPL9, ENSG00000219891, RPAP3, SENP6, AC021549.1, RPS9, UGGT1, BX323046.1, MIR16-2, ERMAP, NKD2, NDUFB8P2, AC008705.2,
PCED1B, FCF1, UTP15, ITPA, SEC24A, SEC61A2, ZDHHC8, NTRAS, COA6, FBLN1, ENSG00000223476, WFDC1, SMIM26, OSGIN1, ENSG00000283182, ENSG00000265313, BBOX1, GPATCH3, NSMCE3, TMEM144, NEK9, SNORA9B, TCF7, EXTL3-AS1, RNY1,
ENSG00000177337, ENSG00000272068, DZANK1, MASTL, MT1X, CHRNB1, AGBL2, ICE2, CCDC91, SNORA17B, ANKMY2, AP3S1, AC005104.1, HOXB-AS1, ZBTB20, MFF, ALOXE3, CLDN12, H6PD, LINC03143, LINC00879, THAP6, GTF3C1, ARF5, ARRDC2,
ENSG00000260282, CCBE1, TRIM56, ZFP3, ENSG00000201882, RNU6-32P, ENSG00000250613, LOC107986178, C10orf88, AC138932.2, WDR31, RAB3D, OR51B5, SKIC2, LINC01600, TIMM50, CERS2, UPK1A, AC079610.1, PTGER2, FLOT2, ENSG00000267334, ITPRIP, COL8A2, LNCOC1,
ENSG00000279257, ATP6AP1, ENSG00000234863, ENSG00000272617, VTRNA1-3, MAPKBP1, WDR20, NDUFA6, MAT2B, ENSG00000267530, ENSG00000228998, NR3C2, INO80B, LOC105371789, PRDM11, PRKCZ-DT, HCFC2, MRPL57, ARL2BP, UPK3A, ENSG00000256982, DNAJC25, ADPGK, SOCS1, HLA-DRA,
RPL6P25, HTR1B, ENSG00000244604, KATNA1, SNHG16, ENSG00000231566, ABHD17B, MIR191, SCARNA13, SYN1, PHACTR4, AHNAK, CELF4, DHX29, ERI3, CALM3, LINC03235, AL031710.2, CDH18, SELENON, PDCL3, ZNF805, ENSG00000203546, GNB3, INTS14,
ENSG00000263917, PRKG2, SERHL2, MIR6851, ENSG00000256632, ASL, TMEM147, ZNF540, DNM1, ENSG00000232298, EAF2, SMAP1, MEGF11, FGF5, MAGOH, ARL11, OR52N2, ENSG00000276958, ANKRD50, HSD17B10, TTC19, AL354893.2, AC245884.9, TAS2R50, OVCA2,
DAZAP1, RSL1D1, MIR3119-2, ENSG00000270620, DKK1, ENSG00000258101, ENSG00000273062, GTPBP6, AC135050.1, ABHD1, JAG1, ENSG00000239453, LOC105379109, CCR5AS, LARS1, ENSG00000236333, ENSG00000280129, TNKS, ENSG00000259347, EFCAB14, ENSG00000272869, MTND3P5, CFAP221, ZNF580, GPR176,
SERTAD1, VPS26C, ENSG00000226933, AC116913.1, AC112693.3, RAB11FIP2, ENSG00000248740, GDF5, ZBED4, LINC01433, VIM, ENG, PAWR, KCNN3, AC069234.1, CCDC28B, SLC6A4, ENSG00000215878, TTTY14, ASF1B, MIR99AHG, SRSF5, ST6GALNAC3, RBMS2, SET,
AP001109.1, UBE2M, MSL3P1, EVC2, JAKMIP1, MVP, HDAC4, ZSWIM1, YIPF2, C3AR1, LDAF1, DDC-AS1, CIAO2B, HRAS, ENSG00000259132, AC005606.2, LINC01843, ABHD10, CENPT, PHLDB2, PXK, AL136131.3, GPX3, ATP6V1B2, RERG,
NQO2, ZBTB7C, PLCH2, ENSG00000267765, PGPEP1, THAP12, FEM1A, TOM1L2, BKGD, GDAP2, NINJ2-AS1, RN7SL346P, AFF1, AJ003147.1, ZP3, LRP1B, TRAJ9, ZNF761, TMA16, POGK, USP6NL, RNU6-121P, RAB11FIP1, MMP24OS, ENSG00000275674,
MIR4645, ENSG00000267340, PAIP2B, FLCN, NDUFAB1, EIF4E2, CSMD1, SDR16C5, GNRHR2, AL353622.2, MMP14, LINC00870, TAP2, GOPC, SMTN, TRAJ49, ENSG00000279806, SEC24D, BOP1, HAPLN4, IDH3G, CHID1, PROCR, PNMA1, PNPLA6,
NDUFAF4, ETV6, BASP1-AS1, HECA, LINC00506, AP005482.2, FCGR2A, RNU6-168P, SYCP2L, ENSG00000232273, NHLRC3, ENSG00000227702, ENSG00000260565, MMRN2, CASP8, PRICKLE4, ZNF587, AC068389.2, DYNC1LI2, WNT1, SOCS2, NELFCD, ENSG00000232185, RICTOR, RNU6-2,
HMGXB3, LGR4-AS1, SPESP1, LINC02202, CCDC169, KCNK1, CTB-30L5.1, SP140L, ATG9A, WAS, MFSD8, FPGS, CRIM1, EEF1G, FANCD2, LRRC70, MAP2K1, C2CD4C, ZNF556, ENSG00000261645, PHF13, PPP1R8, CD3D, RNF115, SKIDA1,
KDM6A, ENSG00000278985, PON3, NIPSNAP3A, SV2A, LOC124901619, ACAP1, SLC39A14, MTMR4, RNU2-59P, AANAT, FSBP, RN7SL402P, CDC20, KIFC3, MAP4K5, AC073283.2, ENSG00000279140, LRRC75B, ENSG00000260302, SEC24C, MAFB, ENSG00000268357, CCER2, SUOX,
SURF6, LRIG2-DT, CRTC3-AS1, FAM133B, RNA5SP243, ENSG00000228327, FOSL2-AS1, CREBL2, DNAH14, BTBD3, TDG, ENSG00000213839, ENSG00000259003, OPTN, ENSG00000280163, RIBC2, H4C8, ABCB9, COX6B1, RAP1A, LSP1, ARMC1, SLC4A1AP, ENSG00000278621, BCL9,
CFAP298, ANKRD19P, RPL29, LOC124903931, ENSG00000255872, PAQR5-DT, ZNF23, IBTK, DNAJB12, KIF16B, MIR6089, CNPPD1, SKOR1-AS1, SCRN2, ENSG00000254333, KLHL18, SBNO1-AS1, BX284668.6, GPR162, THOC7, PEX11A, RPS17, OLFML3, CFAP73, LMBR1,
ENSG00000274874, PDE6G, ENSG00000214975, ENSG00000180071, PRPF39-DT, ENSG00000164393, AC090115.1, C10orf67, ATP5MG, WWTR1-AS1, SETD1B, ENSG00000223478, ENSG00000250299, OR13C4, C2orf48, RXYLT1, SIPA1, ARMC9, RTL6, TRA2B, SNORD36C, FANCI, INTS6-AS1, NEIL3, GBX2-AS1,
POLQ, EPRS1, NOD1, SPG21, ALDH1A3, ENSG00000260148, SCP2, DGAT2, ZWINT, ERCC6, BEST1, PPIEL, ENSG00000258125, ACACB, CYB5R4, SNU13, TRIP6, DNAJB7, ZBTB1, AC005070.3, AL031432.3, TRAPPC12, CBX8, SH3BGRL3, PMS2P4,
LRIF1, FAM220A, NAA20, FBXL17, ANKRD33B, ZNF862, TMED1, ECM1, C1orf74, ENSG00000235924, ZNF629, RBM12B, MIR5087, MIR203A, BCKDK, ICMT, AC026464.2, CCND2, LINC02710, PSAT1, UBXN2A, AL391095.3, TMX2-CTNND1, AL050343.2, TMEM62,
GATAD2B, LINC02846, TST, ENSG00000262434, PIK3CD, TRABD2B, MIR6731, SNORD42B, HIBADH, TRIM73, TRBV19, ACTR8, ZNF696, SF3A2, DHX38, IL20RA, ZSCAN21, ENSG00000213383, KANSL3, SHMT2, AL121672.1, HSPA4, CHD1L, XKR4, ENSG00000269054,
AL359258.2, ACVR1, SLC16A2, ITGB3, COX20, C1orf53, SMG1P3, LINC00473, DCLK2, CCDC124, TMEM132B, ENTREP3, SPTBN1, WDR13, PCOLCE, HID1, ENSG00000242759, PLSCR3, AC100793.2, MIDEAS, P3H2-AS1, STOML1, GSDMA, COL5A1, CTDSP2,
MIR644A, TTBK2, AL356488.2, ENSG00000283403, KCNK7, AL390866.1, FAM168B, FBXL20, DARS1, ENSG00000178636, SLC25A25, OSER1, KAT8, ENSG00000248750, ANAPC10, EMID1, LOC390332, KLHL9, PITX3, ENSG00000279095, SUPT16H, RAB14, PLEKHN1, ENSG00000230084, PSMG3-AS1,
CHST11, COPG2, JPT1, ZFYVE9, BLTP3A, FOSL1, NNMT, RNA5SP152, TMEM170B, ENSG00000283208, SNORA32, SLC4A3, MYPOP, UBE4A, ZBTB38, TEDC2-AS1, LINC01825, ENSG00000280331, ENSG00000230910, ENSG00000247699, CHCHD6, GPBP1L1, ZNF217, ENSG00000253618, PSPC1,
ANO4, WASHC2C, PSME3IP1, GLRX3, IQCC, KDM5C, TRNAU1AP, SLC25A5-AS1, CASTOR1, ENSG00000212127, PHIP, RN7SL692P, PAN2, PARD3, ASH1L, NSMCE4A, SNORA51, FBXL15, SNORA50C, MEX3B, D2HGDH, ENSG00000280046, DOCK7-DT, GNAL, ANKRD20A8P,
ARMC3, TMA7, LINC01876, CYB5D2, ARHGAP29, SNORD36A, RPL13P5, ENSG00000248693, DCLRE1A, AC034229.4, AC007308.1, WTIP, RRS1, TMEM134, CEP89, MCUB, ITPRIPL1, TIMP3, METRNL, FGFRL1, ENSG00000257477, PTENP1, TMEM167B, CSPG4, NOSTRIN,
SCARNA4, LINC02583, ARMCX5, AC108134.2, TMEM86B, IDH3B, NLRX1, ELOC, TCEA3, ADGRG5, DYNC1I2, LINC03057, AC009495.3, AC064836.3, HDAC7, AL133215.3, SNORD43, DNAJC2, POLR1F, IFFO1, RN7SL299P, GANAB, ENSG00000252139, ATPAF1, PPP5D1P,
ENSG00000198211, N4BP2, AP2S1, MCFD2, DPP9, ENSG00000269243, ARMH3, ABR, ENSG00000257135, ARMCX4, MOXD1, ZNF484, CRACD, GABARAP, ARHGAP40, GPALPP1, NRSN2-AS1, NCAPG, ENSG00000237719, TMEM219, OGDH, AFMID, ENSG00000267764, AC015819.2, COQ8A,
ATP11A, MCF2L2P1, PITPNA-AS1, TPBG, TPPP3, ABCF1, ENSG00000262703, H4C2, NES, DNAJB1, CADM4, ENSG00000239985, TRMT10B, PHPT1, RDX, SNAP23, AFAP1, PYCARD, MRFAP1L2, ZNF473, AC023790.2, MAOA, RAVER1, OTUD4, FXR2,
MGAT1, ARHGEF18, TOMM6, DNAJB2, ARG1, OR4C5, UQCRC2, TOP3A, OXSR1, RUNDC1, C5orf15, PRIMPOL, MICAL2, TLL2, CWC15, NHEJ1, FHL2, INKA1, LINC01229, SCAMP1, ENSG00000237980, MRTO4, ENSG00000249359, NUDC, FAM76B,
POLR2E, PCED1A, ZNF628, FIGN, FGFR2, BLNK, EIF2AK3-DT, ERCC1, MTCH1, TLE5, HOMER3, TXNL4B, NUP42, GEMIN6, KDELR3, ENSG00000267120, AC092807.3, ENSG00000226659, AL050343.3, AC008115.3, LYRM1, RNVU1-7, CD72, AC011445.1, RNU6-402P,
LINC03126, MIR1224, ARMCX5-GPRASP2, LOC124900555, ENSG00000228274, RFX8, ERP27, LOC105369885, GNPTG, COG4, AL391869.1, OTULINL, ANKLE2, PGM2L1, GCOM1, H2BC20P, MAP3K11, DHCR7, LYRM2, SRD5A3, BCAS3, RNU6-378P, AP001486.2, ENSG00000250271, PLCB3,
TUSC2, TMX1, AIF1L, MIR3178, BEND4, AP1G1, SIX2, ENSG00000261459, GPR17, ENSG00000255326, FP565171.1, NOP16, CXCL3, LTBP2, HOXA7, AC008443.3, MAP3K9, TBC1D19, RUNX2, ENSG00000226386, APOM, FUNDC2, FRMD8, ENSG00000273784, PEX5,
NT5DC2, IRF9, INVS, ZMYND19, CD48, AL355472.2, JMY, ENSG00000230306, KIF18B, DPY19L3, ANKFY1, DGAT2-DT, GRM8, FAM13A, LIPT1, Z94721.1, AC025262.1, VDAC2, CPNE1, RANBP3-DT, TRPA1, CIAO1, SLC25A30, GTF2A2, ZNHIT6,
AL356652.1, ELP1, LARP4B, ZNF875, TNNC2, CEP43, SLC12A6, SLC30A7, EPHA1, H2AC17, RPA2, LEMD2, MRPL30, TGFBR2, AC093484.2, AC005972.1, CNTLN, CFAP418, GPR146, HLA-B, ELOVL6, CTDNEP1, JAKMIP2, AC092794.2, HEXA-AS1,
METTL25B, TTC3, AGBL5-AS1, ENSG00000203706, CDK11A, SHISA8, PRUNE1, ENSG00000250654, LSP1P4, ALKBH7, ENSG00000214761, PPM1D, NXN, SFXN1, EFHD2, AAR2, SART1, HLA-E, SPNS2, SAP18, RAB38, TSPAN10, AC008738.1, CPD, ATP6V1G2-DDX39B,
FHDC1, TTC7A, NCOA6, Z95114.4, AC135048.3, RIPOR1, IKZF2, TMEM71, LZTS3, CASC11, TPRKB, ENSG00000269755, SAC3D1, APOL1, SNRNP40, ENSG00000218596, VANGL2, SERBP1, PMF1-BGLAP, YPEL1, ENSG00000164053, CABLES2, LHX1, LINC02809, KLHL25,
BRD1, NOC2LP1, AC011468.5, SMAGP, LOC124908064, TMEM79, DST, AC008659.1, ENSG00000279865, MRPL35, CXXC4-AS1, ENSG00000259319, CADM1, LINC00668, SNX5, MT-ATP8, KNL1, ELAC1, CCDC3, TMED2, ENSG00000231909, ASIP, AC010973.2, CT45A10, NRDE2,
ENSG00000258503, ARHGEF9, NRBF2, AL031775.1, NUDT19P5, STEAP3, ZNF219, CORT, GSTCD, ENSG00000267432, HYKK, STK36, AQP10, ENSG00000231160, PHF12, LIPT2, TRPM7, SNORD89, ARHGAP27, DOK7, PCDHGA7, SNX25, RNASEH2B, SLC60A2, SEPTIN7P2,
BCORL1, TRABD-AS1, ENSG00000230124, ANKHD1, SPDL1, ENSG00000265168, OVOS2P, LOC105274304, ENO1, CYRIA, TRIM11, MPDU1-AS1, ENSG00000259059, TOPORS, LINC01347, AC105390.1, ZNF408, GPX7, MIR4638, AC127521.1, SYT12, REP15, GIPR, ENSG00000260519, ZC2HC1A,
FRG1CP, ZFP28, TBC1D10B, ATAD5, STKLD1, KCTD13, KREMEN1, UACA, USP45, ARL15, NEK6, ZNF570, PGM5P2, SNRPG, FCHO2, RPL32P7, ENSG00000255136, ADGRL1-AS1, ARGLU1, ENSG00000270177, CLCN3, CCDC154, NUDT13, ENSG00000259288, ENSG00000223653,
MYRIP, ATAD2, ACSF2, LETMD1, HNRNPDL, SPATA17, ENSG00000228404, PSMB7, LOC389602, LINC00838, AC026458.2, ENSG00000246575, MAP2K6, RBM28, NF2, ANO7, ENSG00000175170, AC128687.2, LDHA, AC034236.3, PEX1, SMIM14, SCN5A, TMEM63A, ENSG00000257252,
IL12B, BTG2, LIMD2, WDR55, AMACR, SLC26A11, ENSG00000236018, AL022157.1, AL358790.1, AC092849.2, TMEM92, ZC3H10, AAGAB, KLC4, DIXDC1, NCAM1-AS2, ECE1-AS1, ENSG00000272762, LRFN3, LINC01163, MAP3K9-DT, NDUFS6, ENSG00000267533, ENSG00000264435, ADAM15,
ZNF239, ENSG00000257303, PLCXD2, AC108673.3, CPED1, BTBD7, MAFG, MCM3, SNX6, MIR5188, ENSG00000268116, AC104123.1, NPTXR, ENSG00000237864, NRAS, PLBD1, CCDC17, ENSG00000273297, GALNT2, LSM4, NUBP2, TSPAN6, METTL13, CD47, DGCR5-1,
PSMF1, PLEK2, CDKAL1, MARCHF8, MIR4458HG, HPSE, RNF138, DYNLL2-DT, ADAMTS6, ISG20L2, HSD3B7, C3orf38, MARK2, SRPRA, PRKD3, TLNRD1, MKLN1-AS, PPIB, TAMALIN, AL109614.1, ARID1A, NDUFB8, TSNAXIP1, TAPT1, ST20-MTHFS,
LTK, PCCA, ENSG00000240634, LRRC37A5P, CHRM1, SHARPIN, ENSG00000241438, FAM76A, PARM1, ZBTB8A, FAM219A, AC092807.2, MIR4716, TELO2, LINC02193, CARHSP1-DT, SCARNA12, MIR222, H3-3B, PEX26, YJEFN3, UBE2L3, ENSG00000272455, PILRB, AQP5,
MXD1, TRMT10C, ZNF433-AS1, HNRNPA1P49, SLC9A8, TAF7, SLC6A8, DLG4, SLPI, SMARCA1, TP53RK, MT-TS1, RNU6-395P, ROCK2, KCTD9, CNOT11, SLC44A3-AS1, PLEC, KIAA0040, IL10RB, TGIF2, ZNF491, HCN2, NAGS, SLC35A5,
RHBDD2, AC005256.1, NPTX1, ANO6, PTPN18, ENSG00000261349, NDUFAF5, TMEM106B, CAPN14, CDK19, CHLSN, BRPF3, CTDP1-DT, ADAP1, LINC02432, BRI3, MBD6, ENSG00000234961, OAZ1, STAT1, MOCS1, SOD1, AL359711.2, TRIM27, GTF2H1,
AC090510.2, ENSG00000269019, PLPBP, ZNF675, SOX8, LOC105374524, PGAM2, ATP5MJ, VIRMA, CDH1, TMEM145, BNIP3L, OXA1L, ZBTB24, CLHC1, MIR181A2HG, ENSG00000269303, ZNF554, CRPPA-AS1, ZNF649, MRPS21, ENSG00000265008, ENSG00000226212, ENSG00000272679, BAG3,
RBL1, PSMD14, AC005736.2, CREBBP, ENSG00000255730, AC124784.1, TMEM39B, STUB1, C4orf33, GOLGA8A, ENSG00000281760, ENSG00000259685, AL022724.2, AC008438.2, ITGB4, NKAIN4, LGALS9, PPFIBP2, STYXL1, ENSG00000258404, CSNK2A2, ANKRD13C, TTPA, NCOA3, SLC25A16,
MCAM, ENSG00000276116, ZNF585A, TMEM11, DNAJC4, AAMDC, UBP1, CXADR, PPP1R21, ENSG00000283064, ENSG00000266959, TPST1, NUDT14, PIGT, F12, SPAG5, SSBP3, HSPA5-DT, HOOK2, NIPAL1, ENSG00000279196, GIMAP7, COMTD1, GFPT1, SOX17,
ARHGAP31-AS1, LOC124909425, DUSP5, SGCE, SNORD53B, GCSAM, PPIL2, PRSS27, TMX4, EOMES, SARNP, MTF2, H2AC6, MRPL48, PEX5L, AC009097.2, AL031186.1, RBBP4, APOO, CENPC, ABCA7, PDZRN3, ENSG00000120709, USP18, AC008735.2,
RABGAP1, FOLH1, FN1, ABCD3, AFG1L, ZNF136, MIR6769B, ZKSCAN3, DUSP19, NCAM1, TMEM14C, PRR16, COMMD5, MRPS11, ENSG00000270495, TVP23C-CDRT4, DYNC1LI1, RGL4, ENSG00000277112, CCDST, CEBPA-DT, SLC25A40, NCOA5, ISCA1, KCNA6-AS1,
CNOT9, AC027682.4, ENSG00000234062, NUP153, BLK, FAM222A, CCNJL, SRGAP3, UTP6, LRRK1, FAT1, CA8, STEAP1, ENSG00000266304, TTC23L-AS1, EIF3G, ACOXL, MED11, RCOR3, PPP1R12C, ZNF879, LINC01623, CCDC148, ENSG00000267952, AL161669.3,
ARPC5L, SNX33, MIR1538, RAP1GAP2, NRG2, NKX2-5, NRGN, ENSG00000283263, SKAP1, LINC02112, RPS15P2, LIPA, AC121757.1, LINC02328, PELI2, TFIP11-DT, AK7, ARLN, AC090229.1, ENSG00000259788, AC115618.2, MKRN1, MDM2, SMIM20, DDX11-AS1,
FAM24B, MAGI2-AS3, CAAP1, DNAI4, ADAM9, NUP160, ZNF789, AC087620.1, NLGN1, ZBED6, POLR1C, RNH1, ERBIN, ZSCAN9, ARNT2, ENSG00000276965, PSME2, MAPRE1, CDKL1, RASSF4, KGD4, COPS5, MAP3K4-AS1, CFAP57, LINC01252,
SLC26A2, AL136295.2, NAMPTP1, PHC2, FRMD6, ENSG00000268729, ANKRD20A5P, MIR924HG, CYBA, PCGF5, TMEM129, LYPD5, ADSS2, AC093484.4, WDR77, CCDC68, MORC2, ATL1, SLC39A1, RHOH, KCND3, TXNRD1, C19orf53, ZNF829, IFT38,
TNS1-AS1, STAG3, RNU6-1276P, ENSG00000260608, ENSG00000275550, CLNK, CDK9, TESPA1, MARCHF6, TRAPPC2L, ENSG00000232220, GAA, RGS9, RPL21P29, PLCB2, NSUN3, GPRIN1, EXOSC7, PSMD4, AC098828.2, PLEKHA5, TPD52, ENSG00000279631, PFDN4, AC020765.2,
EFR3B, TP53I11, TGFA, GK5, ENSG00000243094, FOXC1, AC016027.1, RIN3, ZFAND3, BACH2, ENSG00000267452, RBX1, CARHSP1, XPO6, RAB11FIP5, RRN3, PANO1, NETO1, BTBD8, IGHV3-7, AGFG2, FAM131C, AC013451.2, NRDC, LOC101927769,
C1orf167, AC008443.4, SCARNA16, JPH1, PDXP-DT, ZBTB43, SLU7, XRCC6, MTR, UGT3A2, MAPK10, PRMT6, BMP2K-DT, RPS20, COQ8B, LAMTOR4, ENSG00000260641, FAM86GP, MOB1B, FBXO47, RAB11B-AS1, LOC100652758, ENSG00000279358, USP21, DHRS7,
STC2, PEAK1, ENSG00000272801, RNF215, MARCHF5, RTN4R, CS, CD200R1, MIR4795, ADARB2, BBX, LINC02615, MOB3A, CACFD1, ENSG00000234928, DENND2B, POLB, ENSG00000231655, COX18, DTNB, GNB1, FAM156A, TRAP1, NT5C3A, BAD,
TRMT11, XRN2, TRAPPC2, RGS2, RNASEH2C, SLC9A3-OT1, NQO1-AS1, PSMC5, CCDC157, ENSG00000270402, ENSG00000260443, ENSG00000233885, TIFA, TRAF5, PTMS, SNORD14B, MRPS14, BAZ2B-AS1, ENSG00000224003, SEMA4G, ENSG00000249307, FERMT1, SERPINB8, RGS9BP, GCC2-AS1,
AC002398.1, ZNF594-DT, NFE4, C2orf68, CTSB, TMEM14EP, RNU6ATAC32P, LINC02028, PRORSD1P, CCNK, ENOPH1, RNF213-AS1, LINC00898, TRIM5, NUMBL, CUL4A, INTS13, PLXNC1, ZDHHC3, PDE4A, CA9, ENSG00000283590, PCGF3, DDX6, HNRNPAB,
ENSG00000278952, USP25, SNORA72, ZNF865, TNK1, ENSG00000272556, FHL1P1, ZNF232-AS1, KMT2C, MIR3680-1, MTSS1, MRPL15, DENND10, APOLD1, ENSG00000264443, GNG7, STAG3L3, H2BC16P, POLR3G, MAMDC4, PANK3, AC013731.1, KCTD10, KIF11, ENSG00000237361,
AIP, ENSG00000234771, SAT2, LINC00165, VLDLR, FAM3C, MCTS2, MAHAC, SERTAD4, DOCK7, CTNNBIP1, AC073487.1, CUL5, BORCS7, ZNF446, PRKCQ, RABL2B, SUMO2P16, TMEM74, ENSG00000255965, UBE2I, NEDD8, AC022098.2, PRAMENP, YEATS2,
NUDT10, MND1, MSL1, ENSG00000272192, EXOC6B, AHCYL1, NOL7, STAT4, MAP4K4, XPNPEP1, SNORD52, VIPAS39, AL121929.1, LOC646012, SNURF, DNASE1, CCDC142, MAP3K1, PFN2, CROT, TIMP1, ENSG00000244619, HEMK1, PHF20L1, FAM171A2,
SYNGR3, MRPL41, AC016405.2, PI4K2A, SETX, RASGEF1B, AC130343.2, ANKRD33BP1, PEX7, ENSG00000259130, RGS3, ACSL1, ENSG00000227492, ENSG00000259753, CPNE2, ACP7, AC245884.1, RN7SKP235, MORC2-AS1, CHST6, ENSG00000174840, ENSG00000255073, KRABD5, ZNF652, DDX39B,
CDH24, NFKBIA, TMEM64, CEACAM16-AS1, SPTBN4, ENSG00000260285, UCN2, SACK1A, AC096921.2, GIN1, CTSL, AIMP2, SRGN, PIGW, ZBTB4, PUM2, PPP2R2A, AC097372.1, SLC4A2, ENSG00000249738, MIR145, AP2B1, LINC00921, ZNF273, ISCA2,
TADA3, SH2B1, CARMIL3, ENSG00000172974, AC069234.3, FN3K, SRSF7, ENSG00000140650, S1PR3, AC104564.4, ENSG00000125514, RNF6, SPTBN2, AL138966.2, RAD18, STIL, CDC42SE1, C9orf163, FOXL1, CHMP1B2P, GNL1, GPAM, AC005291.2, SLC2A3, IFNA20P,
POC1A, NKIRAS1, PLAC8, ANKRD28, DENND1A, RAD51, SCAMP4, ENSG00000273537, RMDN1, C2orf15, ENSG00000259088, VPS36, LOC100288637, AVPI1, AC084824.4, NELFB, XRCC5, COPS6, NT5M, JUN, SAE1, ENSG00000206828, MDFI, RNF144A, MRPS18B,
POLD4, TIMM22, ENSG00000203804, BACC1, HAO2, RFX2, ENSG00000269590, ENSG00000276520, CDKN2A, SEPTIN8, C16orf95-DT, ZYG11A, UBB, TUSC3, HOXA1, DDIT4-AS1, AL591845.1, CKAP4, YARS2, SNORD100, AC092634.4, ENSG00000267265, ENSG00000270562, EPHA2, STAU1,
EIF5A, ENSG00000182257, SPECC1-DT, SCML2, GPD1L, HEY2-AS1, MOCS2-DT, ACHE, LACTB2-AS1, MRPS18A, LPGAT1-AS1, TEX19, CRADD, SDSL, RNU2-63P, NADSYN1, HDAC11, ARPC4-TTLL3, LIFR, EYA3, RNF7, MIR6763, EPSTI1, GCHFR, CCN2,
ARIH2, GBGT1, SAMSN1, AQP5-AS1, CDC5L, FAM217B, FBXL12, CCDC106, HPS5, GAS6, ENSG00000280554, MITF, GFOD3P, LTBP3, RELB, TNC, LOC124901582, LOC100289230, CCNI, ENSG00000260000, SELENOW, PCDHB9, METTL18, ABHD16A, AL034548.1,
CBR4, ARPC1A, SORBS1, ENSG00000258446, MPLKIP, LOC105371200, AC006449.6, ENSG00000219993, EIF1B, ENSG00000256276, ENSG00000225506, C17orf114, AHCYL2, BCL2L2, SCRIB, SLC52A3, HMGA1, TOMM34, CNDP2, ODC1, MCM4, ZFP30, CD1C, RABIF, RN7SL368P,
RNF212, ENSG00000248696, CDKN1C, MIR5091, AC234772.2, SNORD118, TRPV4, INPP5D, PEX16, LINC00853, LOC729732, RNU6-875P, TAOK2, RAB41, CDAN1, TREML2, GUCY1A1, NIPSNAP1, GAS2, AC012615.2, B3GAT3, SNX18, MYO7A, AC087190.3, ENSG00000272145,
PRR5-ARHGAP8, ATP1A1, GAD1, AC092117.1, ENSG00000273106, LCA5, ENSG00000260742, PAGE5, ME1, GHITM, LINC01806, ENSG00000224888, AL121820.2, B3GALT5, KIF20B, CD163L1, KBTBD6, ATE1, IL15RA, SLC35B1, SNN, BMF, PHF1, ENSG00000228807, LINC01781,
TMEM267, AP3M2, MIR4677, TMEM8B, PDE2A-AS1, RNVU1-3, ZNRF2, TOE1, SLC44A3, SSX1, SCARB1, RPS10, CTPS1, GLRX5, AC069185.1, FERRY3, AC053503.5, RTBDN, RBM43, ARFIP2, MNT, KCMF1, METTL16, DSC2, RAET1G,
CHST7, JTB, AP4M1, SERPINB6, SHPK, ANKRD7, HCCS-DT, CIT, MTCO3P35, YES1, STN1, ADD2, DMXL1, FYB1, SLC27A3, ENSG00000262481, MTND5P19, SNORA74D, NSUN6, ENSG00000262879, ATP7A, RPL22L1, CLSTN3, AC079447.1, SEPTIN1,
GVQW3, LOC105370887, GUSBP1, TLR5, TRAIP, LOC124905176, C9orf72, OXR1, GTF2IP4, HASPIN, USP39, TIGD1, CEP44, UFSP2, TOR4A, PCGF3-AS1, ENSG00000244490, PRUNE2, VPS4B, RBM15-AS1, MIR4477A, AF001548.2, OAT, RNU4ATAC, TM9SF3,
TMEM221, NRROS, XRN1, BIRC2, CDKN2B-AS1, EIF2S2, JCHAIN, AC243960.1, BAIAP2-DT, PSD, ENSG00000279393, REC8, COX4I1, RBM22, AC145423.2, INCENP, CNOT8, SLC25A28, PCDHAC2, IGHV3-53, AC120053.1, ST8SIA1, MIR4479, WDR3, SNAP25-AS1,
ENSG00000254610, ENSG00000272162, ENSG00000254854, AF129075.2, IGHV3-64, MT-TE, ENSG00000280211, CUTC, SLC39A4, AL160291.1, AC116025.2, ZBTB41, SPAG17, AC018653.1, ENSG00000260782, CSNK1E, CFDP1, ENSG00000248996, DNAJC18, ENSG00000255145, IFNGR2, LHB, SRSF9, SCN3A, GRB10,
DYNC1I1, METTL9, IQCH, WEE1, MARCHF6-DT, DCBLD1, RNU1-63P, C1orf210, ENSG00000275038, NR4A3, ENSG00000280193, DNAJC25-GNG10, LINC00648, ACAP2, RPL8, ENSG00000276763, DYNC1LI2-DT, C2CD3, TSPAN2, AC015912.3, ELP2, PCBP2, ENSG00000158747, CCL27, NUDT16-DT,
CCDC191, SMOC1, BCAS2, LINC02762, NLGN1-AS1, LRFN4, KLC1, ENSG00000258565, DCAF7, GHRHR, MCRIP1, RNU6-1330P, MBNL2, SNORA13, DPM3, CEACAM19, MIR33A, AC120024.1, GRTP1, ENSG00000228283, AURKB, SPEF1, COLGALT1, KIFBP, ZNF440,
LRRC1, AC079949.2, PXMP4, CASTOR3P, ILRUN, MPP1, GPRC5C, RAPGEF1, MOAP1, TLCD4-RWDD3, ZFP41, ENSG00000235513, GRK3, RPL15P4, AC025442.1, ZNF700, GIMAP1, ENSG00000225650, ENSG00000227397, ZNG1B, ZNF84, ENSG00000232046, C11orf65, GPR137, DYRK2,
ZNF337, ENSG00000275084, ANKRD26, LIAT1, ENSG00000259577, NDUFS4, AL732314.6, PDE4D-AS1, DAB2, CAPN7, CAMSAP2, IKBKB, ZNF718, RP9P, DAAM2, SNORA80E, HOXB-AS3, C2, AL121985.1, DNASE1L1, ASCC2, BPHL, MON1A, ITGAD, ENSG00000283143,
MIR190B, ZNF83, TSHR, ENSG00000261487, ZNF549, XRCC1, PLD3, MESP2, HSPE1-MOB4, DIO3OS, ACAA1, CREBRF, DVL3, ITPRIPL2, MIR132, ARPC4, NEMP1, MT1F, TRAPPC8, ENSG00000206417, TSC1, FZD1, SHOC1, CCDC137, TTC12-DT,
MIR4422HG, EDRF1-DT, SLCO3A1, OLA1, CHFR, CCDC169-SOHLH2, AL050403.2, MIR4271, ENSG00000223813, CPLX2, RAG2, ENSG00000234705, UHRF2, ITGA9, ENSG00000276100, AC090844.2, CT83, ZNF559-ZNF177, H2BC12, ARHGEF2, HEXD, ABCD1, TRIOBP, AC137932.3, CDK1,
RBPJL, YAP1, MYPN, ENSG00000248817, SLC25A43, PPP1R12B, RNF4, AKT2, ENSG00000261437, OLFM1, WEE2-AS1, AC011509.2, NUP98, SULT1A2, TOGARAM1, BAZ1B, DSG2, LIG3, LRRC78P, DYNLL1, RNF5, PGRMC1, TNS1, RGMB, LRRC28

Factor: SUPT5H (SPT5 homolog, DSIF elongation factor subunit)
